Organism: Homo sapiens
Source: RegNetwork

Targets (2):
- NCOA1 (nuclear receptor coactivator 1)
- YAP1 (Yes1 associated transcriptional regulator)

Regulator: TEAD2 (TEA domain transcription factor 2)
